# autosomal recessive limb-girdle muscular dystrophy type 2Y

Organism: Mus musculus
Source: Alliance of Genome Resources disease annotations
Evidence codes: IEA electronic annotation

An autosomal recessive limb-girdle muscular dystrophy that has material basis in homozygous mutation in the TOR1AIP1 gene on chromosome 1q24.

Associated genes (1):
- Tor1aip1 (torsin A interacting protein 1): implicated via orthology, IEA based on TOR1AIP1 (Hsa)

Identifier: DOID:0110289
Synonyms: autosomal recessive muscular dystrophy due to LAP1B deficiency; autosomal recessive muscular dystrophy due to Torsin-1A-interacting protein 1 deficiency; autosomal recessive myopathy with rigid spine and distal joint contractures; LGMD2Y; limb-girdle muscular dystrophy type 2Y; MRRSDC
Parent terms: is a autosomal recessive limb-girdle muscular dystrophy
